Organism: Homo sapiens
Source: DISEASES (Jensen lab), knowledge channel; confidence from 1 to 5

Genes annotated directly (1):
- FLNA (filamin A): confidence 5, MedlinePlus

Term: otopalatodigital syndrome type 1
An otopalatodigital syndrome spectrum disorder characterized by cleft palate, mild skeletal anomalies including digital anomalies, and conductive deafness caused by ossicular anomalies that has material basis in heterozygous or hemizygous mutation in exon 3, 4, or 5 of the FLNA gene on chromosome Xq28.
Identifier: DOID:0111783
Synonyms: OPD1; OPD I SYNDROME; OPD syndrome 1; Opd Syndrome, Type 1; oto-palato-digital syndrome, type 1; oto-palato-digital syndrome, type I
Parent terms: is a X-linked dominant disease; is a otopalatodigital syndrome spectrum disorder
